# Developmental delay-immunodeficiency-leukoencephalopathy-hypohomocysteinemia syndrome

Organism: Homo sapiens
Source: Orphanet rare diseases and associated genes

A rare syndrome with combined immunodeficiency characterized by mild developmental delay, learning disability, failure to thrive, short stature, immunodeficiency leading to recurrent respiratory and skin infections, leukoencephalopathy, and hypohomocysteinaemia. Additional clinical features may include heart defects.

Associated genes (1):
- NFE2L2 (NFE2 like bZIP transcription factor 2): disease-causing germline mutation(s), PMID:31953710

Identifier: ORPHA:619979
Parent terms: is a Disorder of methionine cycle and sulfur amino acid metabolism; is a Neurometabolic disease; is a Syndrome with combined immunodeficiency
